Organism: Homo sapiens
Source: GTRD 20.06 (part 3 of 4)
Method: at least one ChIP-seq meta-cluster of the factor in the promoter, -1000 to +100 bp from the transcription start site

Bound genes, continued:
IGDCC4, IGF1R, IGF2, IGF2BP1, IGF2BP2, IGF2BP3, IGF2R, IGFBP1, IGFBP3, IGFL4, IGHMBP2, IGHV7-81, IGKV6D-41, IGLV1-36, IGLV1-47, IGLV1-51, IGLV10-54, IGLV11-55, IGLV3-19, IGLV3-32, IGLV6-57, IGLV7-43, IGLV9-49, IGLVV-66, IK,
IKBIP, IKBKB, IKBKB-DT, IKBKE, IKZF3, IKZF4, IKZF5, IL10RB, IL11RA, IL12A, IL12B, IL17D, IL17RB, IL17RC, IL17RD, IL17RE, IL18R1, IL20, IL21R, IL34, IL40, IL4I1, IL5, IL6R, IL6ST,
IL6ST-DT, IL7, IL9RP4, ILF2, ILF3, ILF3-DT, ILK, ILKAP, ILRUN, ILRUN-AS1, IMMP2L, IMMT, IMP3, IMP4, IMPA1, IMPDH1, IMPDH2, INAVA, INCA1, INCENP, ING1, ING2, ING2-DT, ING3, ING4,
ING5, INHBA, INHBE, INKA1, INKA2, INO80, INO80B, INO80B-WBP1, INO80C, INO80D, INO80E, INPP1, INPP4A, INPP5A, INPP5B, INPP5D, INPP5F, INPP5K, INPPL1, INSIG2, INSR, INSYN2B, INTS1, INTS12, INTS14,
INTS15, INTS2, INTS3, INTS5, INTS6, INTS6-AS1, INTS7, INTS8, INTU, IPMK, IPO11, IPO13, IPO4, IPO5, IPO9, IPO9-AS1, IPPK, IQANK1, IQCB1, IQCH, IQCK, IQGAP1, IQGAP2, IQSEC1, IQUB,
IRAK1BP1, IRAK2, IREB2, IRF2, IRF2-DT, IRF2BP1, IRF2BP2, IRF2BPL, IRF3, IRF5, IRF9, IRGQ, IRS1, IRX3, ISCU, ISG15, ISG20, ISG20L2, ISLR2, ISM1, IST1, ISY1, ISY1-RAB43, ITCH, ITFG1,
ITFG2, ITFG2-AS1, ITGA1, ITGA2B, ITGA3, ITGA5, ITGA6, ITGA7, ITGA9, ITGA9-AS1, ITGAE, ITGAL, ITGAV, ITGB1, ITGB1-DT, ITGB1BP1, ITGB2, ITGB3, ITGB3BP, ITGB4, ITGB5, ITGB7, ITIH2, ITIH3, ITIH4,
ITLN2, ITM2C, ITPA, ITPK1, ITPKA, ITPKC, ITPR1, ITPRIP, ITSN1, ITSN2, IVD, IVNS1ABP, IYD, IZUMO4, JADE1, JADE2, JADE3, JAG1, JAG2, JAGN1, JAK2, JAK3, JARID2, JARID2-AS1, JKAMP,
JMJD1C, JMJD4, JMJD6, JOSD1, JPH3, JPT1, JPX, JRK, JSRP1, JUN, JUNB, KALRN, KANK1, KANK2, KANSL1, KANSL1-AS1, KANSL2, KANSL3, KANTR, KARS1, KAT14, KAT2A, KAT2B, KAT5, KAT6A,
KAT6B, KAT8, KATNA1, KATNAL2, KATNB1, KATNBL1, KATNIP, KAZALD1, KAZALD1-DT, KBTBD2, KBTBD3, KBTBD4, KBTBD7, KCMF1, KCNAB2, KCNB1, KCNC1, KCNC3, KCNF1, KCNG3, KCNH1, KCNH6, KCNIP2, KCNIP3, KCNJ10,
KCNJ11, KCNK12, KCNS2, KCNT1, KCP, KCTD10, KCTD14, KCTD15, KCTD18, KCTD19, KCTD2, KCTD20, KCTD21, KCTD21-AS1, KCTD3, KCTD5, KCTD6, KCTD7, KCTD8, KCTD9, KDELR1, KDELR2, KDM1A, KDM2A, KDM2B,
KDM3A, KDM3B, KDM4B, KDM4D, KDM5A, KDM5B, KDM5D, KDM6B, KDM7A, KDM7A-DT, KGD4, KHDC4, KHK, KHNYN, KIAA0232, KIAA0319, KIAA0319L, KIAA0513, KIAA1143, KIAA1191, KIAA1217, KIAA1328, KIAA1549, KIAA1586, KIAA1671,
KIAA1958, KIAA2013, KICS2, KIF11, KIF12, KIF13A, KIF14, KIF15, KIF16B, KIF18B, KIF1B, KIF1C, KIF20B, KIF21A, KIF22, KIF23, KIF23-AS1, KIF3B, KIF3C, KIF5A, KIF9, KIFBP, KIFC1, KIFC2, KIFC3,
KIN, KIRREL3, KITLG, KIZ, KLB, KLC1, KLC2, KLF10, KLF11, KLF13, KLF5, KLF7, KLHDC1, KLHDC10, KLHDC2, KLHDC3, KLHDC8B, KLHL11, KLHL17, KLHL18, KLHL2, KLHL22, KLHL24, KLHL25, KLHL26,
KLHL27, KLHL28, KLHL32, KLHL42, KLHL5, KLHL7, KLHL9, KLK10, KLK6, KLLN, KLRG1, KMO, KMT2A, KMT2B, KMT2C, KMT2D, KMT2E, KMT5A, KMT5B, KNL1, KNOP1, KNSTRN, KPNA1, KPNA2, KPNA3,
KPNA6, KPNB1, KPNB1-DT, KPTN, KRABD2, KRABD3, KRABD4, KRABD5, KRAS, KRI1, KRR1, KRT18, KRT8, KRTAP3-1, KRTAP5-14P, KRTAP5-5, KRTCAP2, KSR1, KTN1, KTN1-AS1, KXD1, KYAT1, KYNU, L3HYPDH, L3MBTL1,
L3MBTL3, LACC1, LACTB, LACTB2, LACTB2-AS1, LAMA5, LAMB2, LAMC1, LAMP1, LAMTOR3, LAMTOR4, LANCL1, LANCL2, LAP3, LARGE1, LARGE2, LARP1, LARP1B, LARP4, LARP4B, LARP7, LARS2, LAS1L, LASP1, LASP1NB,
LATS1, LATS2, LBR, LCDR, LCE3A, LCIIAR, LCK, LCLAT1, LCN10, LCN15, LCN8, LCORL, LCP2, LCT-AS1, LDAF1, LDAH, LDB1, LDHA, LDHD, LDLR, LDLRAD4, LDLRAP1, LEFTY1, LEMD2, LEMD3,
LENG9, LEO1, LEPR, LEPROT, LEPROTL1, LETM1, LETM2, LETMD1, LFNG, LGALS1, LGALS2, LGALS8, LGALS8-AS1, LGALSL, LGI4, LGMN, LGR4, LGR4-AS1, LGR5, LGR6, LHFPL4, LHFPL5, LHPP, LHX9, LIAS,
LIAT1, LIFR, LIFR-AS1, LIG1, LIG4, LIMCH1, LIMD1, LIMD2, LIME1, LIMK2, LIMS1, LIMS2, LIN28B, LIN28B-AS1, LIN37, LIN52, LIN54, LIN7B, LINC-PINT, LINC00229, LINC00240, LINC00254, LINC00327, LINC00339, LINC00355,
LINC00466, LINC00467, LINC00485, LINC00491, LINC00574, LINC00620, LINC00652, LINC00680, LINC00853, LINC00863, LINC00869, LINC00886, LINC00937, LINC00957, LINC01011, LINC01012, LINC01089, LINC01101, LINC01116, LINC01124, LINC01128, LINC01140, LINC01145, LINC01149, LINC01159,
LINC01270, LINC01275, LINC01278, LINC01285, LINC01291, LINC01322, LINC01336, LINC01359, LINC01399, LINC01409, LINC01426, LINC01465, LINC01484, LINC01485, LINC01511, LINC01547, LINC01549, LINC01558, LINC01569, LINC01586, LINC01600, LINC01607, LINC01609, LINC01623, LINC01635,
LINC01637, LINC01664, LINC01671, LINC01703, LINC01716, LINC01770, LINC01775, LINC01778, LINC01780, LINC01829, LINC01843, LINC01844, LINC01852, LINC01864, LINC01890, LINC01902, LINC01909, LINC01962, LINC01963, LINC01970, LINC01987, LINC01990, LINC02008, LINC02015, LINC02028,
LINC02029, LINC02068, LINC02093, LINC02118, LINC02166, LINC02168, LINC02175, LINC02193, LINC02210, LINC02210-CRHR1, LINC02236, LINC02256, LINC02259, LINC02268, LINC02288, LINC02321, LINC02323, LINC02352, LINC02356, LINC02366, LINC02372, LINC02453, LINC02454, LINC02458, LINC02482,
LINC02522, LINC02525, LINC02541, LINC02569, LINC02593, LINC02609, LINC02614, LINC02615, LINC02684, LINC02709, LINC02722, LINC02724, LINC02733, LINC02739, LINC02762, LINC02764, LINC02777, LINC02800, LINC02863, LINC02870, LINC02920, LINC02944, LINC02965, LINC02980, LINC02983,
LINC03009, LINC03011, LINC03013, LINC03014, LINC03048, LINC03050, LINC03064, LINC03100, LINC03143, LINC03146, LINGO1, LINGO1-AS1, LINS1, LIPA, LIPE, LIPT1, LITATS1, LIX1L-AS1, LLGL2, LMAN1, LMAN2, LMAN2L, LMBR1, LMBR1L, LMBRD1,
LMBRD2, LMCD1, LMF2, LMLN, LMNA, LMNB2, LMNTD2, LMO1, LMO4, LMO7, LMO7-AS1, LMTK2, LNC-LBCS, LNCTAM34A, LNP1, LNPEP, LNX2, LOC100128362, LOC100128770, LOC100130612, LOC100419572, LOC100422399, LOC100505942, LOC100506235, LOC100506474,
LOC100507053, LOC100507250, LOC100507562, LOC100652758, LOC100996437, LOC100996660, LOC101926907, LOC101927468, LOC101927702, LOC101927708, LOC101927993, LOC101928053, LOC101928893, LOC101929408, LOC101929488, LOC101929609, LOC101929657, LOC101929698, LOC102723305, LOC102724023, LOC102724087, LOC102724135, LOC102724159, LOC102724220, LOC102724594,
LOC105274304, LOC105369187, LOC105369728, LOC105369885, LOC105370047, LOC105370061, LOC105370409, LOC105370532, LOC105371062, LOC105371083, LOC105371240, LOC105371430, LOC105371773, LOC105371789, LOC105372165, LOC105372253, LOC105372295, LOC105372480, LOC105372705, LOC105372988, LOC105374308, LOC105375070, LOC105376060, LOC105376944, LOC105377134,
LOC105377329, LOC105378289, LOC107984851, LOC107984948, LOC107986277, LOC115308161, LOC124900192, LOC124900217, LOC124900291, LOC124900316, LOC124900322, LOC124900372, LOC124900886, LOC124901355, LOC124901405, LOC124902280, LOC124902769, LOC124902860, LOC124903031, LOC124903629, LOC124903667, LOC124903852, LOC124903931, LOC124904048, LOC124904072,
LOC124904154, LOC124904242, LOC124904411, LOC124904634, LOC124904695, LOC124904769, LOC124904795, LOC124904890, LOC124905134, LOC124906195, LOC124906712, LOC124908064, LOC124909425, LOC127814295, LOC283683, LOC284788, LOC389602, LOC390332, LOC646828, LOC729732, LOC730668, LOH12CR2, LONP1, LONP2, LONRF1,
LONRF3, LOX, LOXHD1, LOXL2, LOXL3, LOXL4, LPAR1, LPAR6, LPCAT1, LPCAT3, LPCAT4, LPGAT1, LPGAT1-AS1, LPIN1, LPIN2, LPIN3, LRAT, LRCH3, LRFN2, LRG1, LRIG1, LRIG2, LRIG2-DT, LRIG3, LRIG3-DT,
LRP1, LRP10, LRP12, LRP3, LRP4, LRP4-AS1, LRP5L, LRP6, LRPAP1, LRPPRC, LRR1, LRRC1, LRRC20, LRRC23, LRRC27, LRRC28, LRRC3-DT, LRRC34, LRRC36, LRRC37A3, LRRC37B, LRRC40, LRRC41, LRRC42, LRRC45,
LRRC46, LRRC47, LRRC51, LRRC57, LRRC59, LRRC61, LRRC71, LRRC75B, LRRC8A, LRRC8B, LRRC8C, LRRC8C-DT, LRRC8D, LRRD1, LRRFIP2, LRRTM3, LRSAM1, LRWD1, LSAMP, LSG1, LSM1, LSM11, LSM12, LSM14A, LSM14B,
LSM2, LSM5, LSM6, LSM7, LSM8, LSP1, LSP1P4, LSR, LSS, LST1, LTA4H, LTAP1, LTB4R2, LTBP1, LTBP2, LTBP3, LTBP4, LTBR, LTN1, LTO1, LTV1, LUC7L, LUC7L2, LUC7L3, LUCAT1,
LURAP1L-AS1, LUZP1, LY6G5C, LY6S-AS1, LYAR, LYNX1, LYPD3, LYPD6B, LYPLA1, LYPLA2, LYPLAL1, LYPLAL1-DT, LYRM1, LYRM2, LYRM4, LYRM9, LYSMD1, LYSMD3, LYSMD4, LYZ, LZIC, LZTR1, LZTS2, LZTS3, M6PR,
MACO1, MACROH2A1, MACROH2A2, MAD1L1, MAD2L1, MAD2L1BP, MAD2L2, MADCAM1, MADD, MAEA, MAFA, MAFB, MAFF, MAFG, MAGEF1, MAGI1, MAGI1-IT1, MAGI2-AS3, MAGI3, MAGIX, MAGOH, MAGOH-DT, MAGOHB, MAGT1, MAHAC,
MAIP1, MAL2, MALAT1, MAML2, MAML3, MAN1A1, MAN1A2, MAN1C1, MAN2A1, MAN2A2, MAN2B2, MAN2C1, MANBAL, MANEA-DT, MANEAL, MANF, MANSC1, MAOA, MAP1A, MAP1LC3B, MAP1S, MAP2, MAP2K1, MAP2K2, MAP2K3,
MAP2K7, MAP3K10, MAP3K11, MAP3K13, MAP3K2, MAP3K2-DT, MAP3K20, MAP3K3, MAP3K4, MAP3K4-AS1, MAP3K5, MAP3K6, MAP3K8, MAP4, MAP4K3, MAP4K3-DT, MAP4K4, MAP4K5, MAP7-AS1, MAP7D1, MAPK1, MAPK11, MAPK13, MAPK14, MAPK1IP1L,
MAPK3, MAPK6, MAPK6-DT, MAPK8, MAPK8IP1, MAPK8IP2, MAPK8IP3, MAPKAP1, MAPKAPK3, MAPKAPK5, MAPKAPK5-AS1, MAPKBP1, MAPRE1, MAPRE2, MAPT, MAPT-IT1, MARCHF10, MARCHF3, MARCHF4, MARCHF5, MARCHF7, MARCHF8, MARCHF9, MARK2P19, MARK3,
MARK4, MARS1, MARS2, MARVELD2, MASP1, MASP2, MAST1, MASTL, MAT2A, MAT2B, MATCAP1, MATCAP2, MATK, MATN1, MATN1-AS1, MATR3, MAU2, MAVS, MAX, MAZ, MB, MB21D2, MBD1, MBD2, MBD3,
MBD3L1, MBD5, MBD6, MBL2, MBLAC2, MBNL1, MBNL3, MBOAT7, MBP, MBTD1, MBTPS1, MBTPS2, MC1R, MC3R, MC5R, MCAM, MCAT, MCCC1, MCCC2, MCEE, MCF2L, MCFD2, MCHR1, MCIDAS, MCL1,
MCM10, MCM3AP, MCM3AP-AS1, MCM4, MCM7, MCM8, MCM8-AS1, MCM9, MCMBP, MCOLN1, MCPH1, MCPH1-DT, MCRIP2, MCTP1, MCTS2, MCU, MDC1, MDH1B, MDK, MDM2, MDM4, MDN1, MDP1, MEA1, MEAK7,
MECR, MED1, MED10, MED12L, MED13, MED13L, MED14, MED15, MED15P9, MED16, MED18, MED20, MED21, MED22, MED23, MED24, MED25, MED26, MED27, MED29, MED30, MED4, MED6, MED9, MEF2A,
MEF2D, MEGF8, MEIG1, MEIOB, MEIS1, MEIS2, MELK, MELTF, MELTF-AS1, MEMO1, MEMO1P4, MEP1A, MEPCE, MERTK, MESD, MEST, MET, METAP1, METAP2, Metazoa_SRP, METRN, METTL13, METTL14, METTL14-DT, METTL15,
METTL16, METTL17, METTL18, METTL21A, METTL22, METTL23, METTL25, METTL25B, METTL26, METTL27, METTL2A, METTL2B, METTL5, METTL6, METTL8, METTL9, MEX3A, MEX3C, MEX3D, MFAP1, MFAP2, MFAP3, MFF, MFF-DT, MFGE8,
MFHAS1, MFN1, MFN2, MFSD1, MFSD11, MFSD2B, MFSD6, MFSD8, MGA, MGAT1, MGAT4A, MGAT4B, MGAT5, MGAT5B, MGME1, MGRN1, MHENCR, MIA2, MIA2-AS1, MIA3, MIB1, MIB2, MICA, MICAL1, MICAL3,
MICALL1, MICB, MICOS10, MICOS10-DT, MICOS13, MICU1, MICU2, MICU3, MID1IP1, MIDEAS, MIDEAS-AS1, MIDN, MIEF1, MIEF2, MIEN1, MIER2, MIER3, MIF4GD, MIF4GD-DT, MIGA1, MIIP, MILIP, MIMS1, MIMT1, MINAR1,
MINCR, MINDY1, MINDY2, MINDY2-DT, MINK1, MINPP1, MIOS, MIPEP, MIPEPP3, MIPOL1, MIR100HG, MIR1243, MIR1245B, MIR1302-3, MIR130AHG, MIR1470, MIR148A, MIR148B, MIR152, MIR153-1, MIR1538, MIR17HG, MIR191, MIR193A, MIR193BHG,
MIR194-2HG, MIR210, MIR210HG, MIR2113HG, MIR22HG, MIR300, MIR3155A, MIR3178, MIR3180-4, MIR3180-5, MIR3181, MIR3185, MIR3189, MIR3190, MIR3196, MIR320A, MIR345, MIR34AHG, MIR3613, MIR3622B, MIR3649, MIR3659, MIR3663, MIR3678, MIR3912,
MIR3913-1, MIR3928, MIR3936HG, MIR3939, MIR4300HG, MIR4309, MIR4421, MIR4437, MIR4470, MIR4479, MIR4492, MIR449C, MIR4500HG, MIR4505, MIR4512, MIR4514, MIR4515, MIR4519, MIR4522, MIR4525, MIR4531, MIR4638, MIR4664, MIR4672, MIR4692,
MIR4695, MIR4713HG, MIR4716, MIR4727, MIR4734, MIR4795, MIR5091, MIR5093, MIR548AQ, MIR548AW, MIR548H2, MIR5588, MIR567, MIR5696, MIR5707, MIR5708, MIR5787, MIR6068, MIR6076, MIR6081, MIR618, MIR638, MIR6500, MIR6745, MIR6771,
MIR6779, MIR6781, MIR6790, MIR6815, MIR6821, MIR6853, MIR6876, MIR7-3, MIR7-3HG, MIR7155, MIR7157, MIR759, MIR760, MIR762HG, MIR7974, MIR7977, MIR9-3HG, MIR924HG, MIR933, MIRLET7I, MIS12, MIS18A, MIS18A-AS1, MISFA, MISO1,
MISP3, MITD1, MIX23, MKLN1, MKLN1-AS, MKNK1, MKRN1, MKRN2, MKRN3, MKS1, MLEC, MLF1, MLF1-DT, MLH1, MLH3, MLKL, MLLT1, MLLT10P2, MLLT6, MLNR, MLPH, MLST8, MLX, MLXIPL, MLYCD,
MMAB, MMADHC, MMADHC-DT, MMEL1-AS1, MMP11, MMP14, MMP15, MMP17, MMS19, MNAT1, MND1, MNT, MNX1, MOB1A, MOB1B, MOB3A, MOB3B, MOB4, MOCS1, MOCS3, MOGAT1, MOGAT2, MOGAT3, MOK, MON1A,
MON1B, MON2, MORC2, MORC3, MORF4L1, MORF4L2, MORN1, MORN4, MORN5, MOSMO, MOSPD3, MOV10, MOV10L1, MPC1, MPDU1, MPDU1-AS1, MPDZ, MPG, MPHOSPH10, MPHOSPH6, MPHOSPH8, MPHOSPH9, MPIG6B, MPLKIP, MPND,
MPP2, MPRIP, MPST, MPV17, MPV17L, MPZ, MPZL1, MPZL2, MREG, MRFAP1, MRFAP1L1, MRFAP1L2, MRGBP, MRGPRG-AS1, MRI1, MRM2, MRM3, MRNIP, MRNIP-DT, MRO, MROH1, MROH8, MRPL1, MRPL10, MRPL11,
MRPL12, MRPL13, MRPL14, MRPL15, MRPL16, MRPL17, MRPL18, MRPL19, MRPL20, MRPL20-AS1, MRPL21, MRPL22, MRPL24, MRPL27, MRPL28, MRPL3, MRPL30, MRPL32, MRPL33, MRPL34, MRPL35, MRPL36, MRPL37, MRPL38, MRPL39,
MRPL4, MRPL40, MRPL41, MRPL42, MRPL43, MRPL44, MRPL45, MRPL47, MRPL48, MRPL50, MRPL51, MRPL52, MRPL53, MRPL54, MRPL55, MRPL57, MRPL58, MRPL9, MRPS10, MRPS12, MRPS15, MRPS16, MRPS17, MRPS18A, MRPS2,
MRPS21, MRPS23, MRPS24, MRPS25, MRPS27, MRPS28, MRPS30, MRPS30-DT, MRPS31, MRPS31P5, MRPS33, MRPS34, MRPS35, MRPS5, MRPS6, MRPS7, MRRF, MRTFA, MRTFB, MS4A6E, MSANTD2, MSANTD2-AS1, MSH6, MSI2, MSL1,
MSL2, MSL3, MSMP, MSRA, MSRB1, MSRB2, MST1, MST1R, MSTO1, MSX1, MT1X, MT2A, MTA1, MTA2, MTA3, MTARC1, MTARC2, MTBP, MTCH2, MTCL2, MTCO3P12, MTCP1, MTDH, MTERF1, MTERF2,
MTERF3, MTERF4, MTF1, MTF2, MTFMT, MTFR1L, MTG1, MTG2, MTHFD1L, MTHFD2L, MTHFS, MTHFSD, MTIF2, MTLN, MTMR4, MTMR9, MTMR9LP, MTO1, MTOR, MTPAP, MTRES1, MTRFR, MTRR, MTSS1, MTSS2,
MTTP, MTUS2, MTX2, MUC1, MUC13, MUL1, MUS81, MVB12A, MVK, MX1, MXD1, MXD4, MXI1, MXRA7, MXRA8, MYADM, MYBL1, MYBL2, MYC, MYCBP2, MYCBP2-AS1, MYCL, MYCN, MYD88, MYDGF,
MYEF2, MYG1, MYH10, MYH9, MYL11, MYL12A, MYL6, MYL6B, MYL6B-AS1, MYLIP, MYLK, MYNN, MYO15B, MYO18A, MYO1B, MYO1C, MYO1D, MYO1E, MYO3B-AS1, MYO6, MYO7A, MYOF, MYOM1, MYOM3, MYPOP,
MYRF, MYRFL, MYSM1, MZT1, MZT2A, MZT2B, N4BP1, N4BP2, N4BP2L1, N4BP2L2, NAA15, NAA20, NAA25, NAA38, NAA40, NAA50, NAA60, NAAA, NAB2, NABP1, NABP2, NACA, NADK, NADK2, NADSYN1,
NAE1, NAF1, NAGK, NAGLU, NAGPA, NAGPA-AS1, NAGS, NALF2, NANS, NAP1L1, NAP1L4, NAPA, NAPB, NAPG, NARS2, NAT10, NAT14, NAT8, NAT9, NAV2, NAXD-AS1, NAXE, NBAS, NBEA, NBEAL1,
NBN, NBPF1, NBPF11, NBPF12, NBPF15, NBPF19, NBPF25P, NBPF9, NBR1, NBR2, NCAPD2, NCAPD2P1, NCAPD3, NCAPG, NCAPG2, NCAPH, NCAPH2, NCBP2, NCBP2AS2, NCBP3, NCDN, NCEH1, NCK1, NCK1-DT, NCKAP1,
NCKIPSD, NCLN, NCMAP, NCOA1, NCOA2, NCOA3, NCOA4, NCOA5, NCOA6, NCOA7, NCOR1, NCR3LG1, NCSTN, NDC1, NDE1, NDFIP2, NDFIP2-AS1, NDOR1, NDP-AS1, NDRG1, NDRG2, NDRG3, NDRG4, NDST2, NDUFA10,
NDUFA11, NDUFA12, NDUFA13, NDUFA2, NDUFA3, NDUFA5, NDUFA6, NDUFA6-DT, NDUFA7, NDUFA8, NDUFA9, NDUFAB1, NDUFAF1, NDUFAF3, NDUFAF4, NDUFAF5, NDUFAF6, NDUFAF8, NDUFB10, NDUFB2, NDUFB2-AS1, NDUFB5, NDUFB6, NDUFB7, NDUFB9,
NDUFC1, NDUFC2, NDUFC2-KCTD14, NDUFS2, NDUFS3, NDUFS4, NDUFS6, NDUFS7, NDUFV1, NDUFV1-DT, NDUFV2, NDUFV2-AS1, NDUFV3, NEAT1, NECAB3, NECAP1, NECAP2, NECTIN1, NECTIN2, NEDD4, NEDD4L, NEDD8, NEDD8-MDP1, NEDD9, NEIL1,
NEIL2, NEK1, NEK10, NEK11, NEK2, NEK3, NEK4, NEK5, NEK7, NEK8, NELFA, NELFE, NEMF, NEMP1, NEO1, NEPRO-AS1, NES, NET1, NETO2, NEU1, NEU3, NEU4, NEURL2, NEURL3, NEURL4,
NF2, NFAT5, NFATC2IP, NFATC3, NFATC4, NFE2, NFE2L2, NFIB, NFIC, NFIL3, NFKB1, NFKB2, NFKBIA, NFKBIB, NFKBID, NFKBIL1, NFKBIZ, NFS1, NFU1, NFX1, NFYA, NFYC, NGEF, NGFR, NGLY1,
NGRN, NHERF2, NHLRC1, NHLRC2, NHLRC3, NHLRC4, NHP2, NHSL1, NHSL3, NID1, NIF3L1, NIFK-AS1, NINJ1, NIP7, NIPA2, NIPAL1, NIPAL3, NIPBL, NIPSNAP2, NISCH, NIT1, NIT2, NKAIN1, NKAIN4, NKAP,
NKAPD1, NKAPP1, NKD1, NKD2, NKIRAS1, NKIRAS2, NKTR, NKX2-1, NKX6-3, NLE1, NLGN2, NLK, NLRP1, NLRP12, NLRX1, NMB, NMD3, NME1, NME1-NME2, NME2, NME4, NME6, NME9, NMNAT1, NMNAT3,
NMRAL1, NMRK1, NMT1, NMT2, NMU, NMUR1, NNT, NOA1, NOB1, NOC2L, NOC3L, NOC4L, NOCT, NOD1, NOG, NOL10, NOL11, NOL12, NOL3, NOL4, NOL4L, NOL6, NOL7, NOL9, NOLC1,
NOM1, NOMO1, NOMO2, NOMO3, NOP10, NOP14, NOP53, NOP56, NOP58, NOP9, NOPCHAP1, NORAD, NOS3, NOSIP, NOTCH2, NOTCH2NLA, NOTUM, NOX5, NOXA1, NPAS1, NPAS2, NPAT, NPDC1, NPEPPS, NPEPPSP1,
NPHP1, NPHP3, NPHP3-ACAD11, NPHP3-AS1, NPHP4, NPIPB2, NPLOC4, NPM1, NPPB, NPPC, NPR1, NPR3, NPRL2, NPRL3, NPTN, NPTX1, NPY1R, NQO1-AS1, NQO2, NQO2-AS1, NR0B2, NR1D1, NR1H2, NR1H3, NR1H4,
NR1I3, NR2C1, NR2E1, NR2F1, NR2F1-AS1, NR2F2, NR2F2-AS1, NR2F6, NR3C1, NR4A1, NR4A2, NR5A1, NR6A1, NRAD1, NRAV, NRBP1, NRDC, NREP, NRF1, NRG1, NRG2, NRIP1, NRL, NRM, NRN1L,
NRP1, NRTN, NRXN2, NSA2, NSD2, NSDHL, NSFL1C, NSG2, NSL1, NSMCE1, NSMCE1-DT, NSMCE2, NSMCE3, NSMCE4A, NSMF, NSRP1, NSUN4, NSUN5, NSUN6, NSUN7, NT5C3B, NT5DC1, NT5DC2, NT5DC3, NT5DC4,
NTMT1, NTN4, NUB1, NUBP1, NUBP2, NUBPL, NUCB2, NUCKS1, NUDC, NUDCD1, NUDCD2, NUDCD3, NUDT1, NUDT13, NUDT17, NUDT22, NUDT3, NUDT5, NUDT6, NUDT7, NUDT8, NUDT9, NUF2, NUFIP1, NUFIP2,
NUMA1, NUP107, NUP153, NUP155, NUP188, NUP214, NUP35, NUP37, NUP42, NUP43, NUP50, NUP50-DT, NUP54, NUP58, NUP62, NUP85, NUP93, NUP93-DT, NUP98, NUS1, NUSAP1, NUTF2, NUTM1, NUTM2A-AS1, NVL,
NXF1, NXN, NXPH3, NXT2, NYAP1, NYNRIN, OAF, OARD1, OAT, OAZ1, OAZ2, OAZ3, OBSCN-AS1, OBSL1, OCEL1, OCLN, OCRL, ODAD1, ODAD3, ODAD4, ODAPH, ODC1, ODF2, ODR4, OFD1,
OGDHL, OGFOD2, OGFR, OGFR-AS1, OGT, OLA1, OLFM1, OLFM2, OLFML2A, OLFML2B, OMA1, ONECUT1, ONECUT2, OPA1, OPA3, OPLAH, OPN3, OPN5, OPRL1, OPRM1, OPTN, ORAI1, ORC2, ORC3, ORC4,
ORC5, ORC6, ORMDL1, ORMDL3, OSBP2, OSBPL10, OSBPL6, OSBPL7, OSBPL8, OSCAR, OSCP1, OSGEP, OSGEPL1, OSGIN1, OSGIN2, OST4, OSTM1, OTOP2, OTUB2, OTUD3, OTUD4, OTUD7B, OTULIN, OTULIN-DT, OTX1,
OVCA2, OVGP1, OXA1L, OXA1L-DT, OXR1, OXSM, OXTR, P2RX4, P2RX5, P2RX6, P2RY2, P3H2, P3H2-AS1, P3H3, P3H4, P4HA1, P4HB, PA2G4, PABPC1, PABPC4, PACC1, PACRG, PACRGL, PACS1, PACSIN2,
PACSIN3, PAF1, PAFAH1B2, PAFAH1B3, PAFAH2, PAH, PAICS, PAIP1, PAIP2, PAK1, PAK2, PAK4, PALLD, PALM, PALS1, PAM16, PAN3, PANK1, PANK2, PANK3, PAPOLG, PAPSS1, PAPSS2, PAQR4, PAQR8,
PAQR9, PAQR9-AS1, PARAIL, PARG, PARGP1, PARK7, PARL, PARM1, PARN, PARP1, PARP10, PARP12, PARP16, PARP2, PARP3, PARP4, PARP9, PARPBP, PARVB, PATZ1, PAXBP1, PAXIP1, PAXIP1-DT, PBDC1, PBK,
PBLD, PBRM1, PBX1, PBX2, PBX3, PBXIP1, PC, PCAT19, PCAT7, PCBD2, PCBP1-AS1, PCBP2, PCBP4, PCCA, PCCB, PCDH1, PCDH9, PCDHA3, PCDHA8, PCDHB10, PCDHB13, PCDHB14, PCDHB15, PCDHB16, PCDHB17P,
PCDHB2, PCDHB7, PCDHB8, PCDHB9, PCDHGA1, PCDHGB1, PCDHGB2, PCDHGB4, PCED1A, PCED1B, PCF11, PCGF1, PCGF2, PCGF3, PCGF3-AS1, PCGF5, PCGF6, PCID2, PCIF1, PCK1, PCK2, PCLAF, PCM1, PCNA, PCNX1,
PCNX4, PCNX4-DT, PCOLCE, PCOTH, PCSK1, PCSK4, PCSK6, PCSK9, PCTP, PCYOX1, PCYT2, PDAP1, PDCD11, PDCD2, PDCD6IP, PDCD7, PDCL3, PDE11A, PDE2A, PDE2A-AS1, PDE3B, PDE4A, PDE4C, PDE4DIP, PDE5A,
PDE6D, PDE7A, PDE8A, PDE9A, PDF, PDGFB, PDGFC, PDGFRB, PDIA3, PDIA5, PDIA6, PDK2, PDK3, PDK4, PDLIM1, PDLIM2, PDP2, PDPK1, PDPR, PDPR2P, PDRG1, PDS5A, PDS5B, PDSS1, PDSS2,
PDXDC1, PDXDC2P, PDXDC2P-NPIPB14P, PDXK, PDXP, PDXP-DT, PDZD7, PDZD9, PDZK1, PDZK1IP1, PEA15, PEBP1, PECR, PEG10, PEG3, PELATON, PELI1, PELI3, PELO, PELO-AS1, PELP1, PELP1-DT, PEMT, PER1, PER2,
PER3, PERM1, PERP, PET117, PEX1, PEX10, PEX11A, PEX12, PEX13, PEX14, PEX19, PEX26, PEX3, PEX5, PEX5L, PEX6, PFAS, PFDN2, PFDN5, PFKFB3, PFKFB3-AS1, PFKFB4, PFKL, PFKM, PFN1,
PFN2, PFN4, PGAM1, PGAP2, PGAP4, PGBD1, PGBD2, PGBD5, PGCKA1, PGD, PGF, PGGT1B, PGK1, PGM2, PGM3, PGM5P2, PGP, PGRMC1, PGRMC2, PGS1, PHACTR2, PHAX, PHB1, PHB2, PHC1,
PHC2, PHETA1, PHF1, PHF10, PHF12, PHF13, PHF19, PHF2, PHF20, PHF21A, PHF23, PHF3, PHF7, PHGDH, PHIP, PHKB, PHLDA1, PHLDA2, PHLDA3, PHLDB1, PHLDB2, PHLDB3, PHLPP1, PHOSPHO1, PHOSPHO2,
PHPT1, PHRF1, PHTF1, PHTF2, PHYH, PHYHD1, PHYKPL, PI4K2B, PIAS2, PIAS3, PIBF1, PICALM, PICART1, PIDD1, PIERCE1, PIERCE2, PIEZO1, PIEZO2, PIGB, PIGBOS1, PIGC, PIGF, PIGG, PIGH, PIGK,
PIGL, PIGO, PIGO-AS1, PIGQ, PIGT, PIGU, PIGV, PIGZ, PIH1D1, PIH1D2, PIK3C2B, PIK3CA, PIK3CA-DT, PIK3CB, PIK3IP1, PIK3R1, PIK3R2, PIK3R3, PIK3R4, PIK3R5, PIKFYVE, PIM1, PIM3, PINK1, PINX1,
PIP4K2B, PIP4P1, PIP4P2, PIP5K1A, PIP5K1B, PIP5K1C, PIP5KL1, PIPOX, PIR, PISD, PITPNA, PITPNC1, PITPNM1, PITPNM2, PITPNM3, PITRM1, PITX1, PITX1-AS1, PITX3, PKD1, PKD1L2, PKD1P6, PKD2, PKIB, PKIG,
PKLR, PKM, PKMYT1, PKN1, PKN2, PKN3, PKP3, PKP4, PLA2G12B, PLA2G15, PLA2G4D, PLA2G4E-AS1, PLA2G6, PLAA, PLAC1, PLAC8, PLAG1, PLAT, PLAUR, PLBD2, PLCB4, PLCD1, PLCG1, PLCXD1, PLCXD2,
PLD2, PLD3, PLD6, PLEC, PLEKHA3, PLEKHA4, PLEKHA5, PLEKHA7, PLEKHA8, PLEKHA8P1, PLEKHF2, PLEKHG2, PLEKHG3, PLEKHG4, PLEKHG5, PLEKHH1, PLEKHH3, PLEKHJ1, PLEKHM1, PLEKHM1P1, PLEKHM3, PLEKHO1, PLEKHO2, PLGRKT, PLIN3,
PLIN4, PLIN5, PLK3, PLLP, PLOD2, PLOD3, PLPBP, PLPP3, PLPP5, PLPP6, PLS1, PLS3, PLSCR1, PLSCR3, PLSCR4, PLXDC1, PLXNA2, PLXNB1, PLXNB2, PLXNB3, PLXND1, PMEL, PML, PMM1, PMP22,
PMPCB, PMS1, PMS2, PMS2CL, PMS2P3, PMS2P4, PMS2P7, PMVK, PNISR, PNKP, PNMT, PNO1, PNP, PNPLA7, PNPLA8, PNPO, PNPT1, PNRC1, PNRC1-DT, POC1B-GALNT4, POC5, PODNL1, PODXL2, POFUT2, POFUT3,
POGK, POGLUT2, POGZ, POLA2, POLB, POLD1, POLD3, POLD4, POLDIP2, POLDIP3, POLE3, POLE4, POLG, POLG-DT, POLG2, POLH, POLI, POLK, POLL, POLM, POLN, POLQ, POLR1A, POLR1B, POLR1C,
POLR1F, POLR1H, POLR1HASP, POLR2B, POLR2C, POLR2D, POLR2G, POLR2H, POLR2J, POLR2J3-UPK3BL2, POLR2J4, POLR2K, POLR2L, POLR2M, POLR3B, POLR3D, POLR3G, POLR3GL, POLR3H, POLR3K, POLRMT, POM121, POM121C, POM121L2, POMK,
POMP, POMT1, POMT2, POMZP3, PON2, PON3, POP4, POP5, POP7, POR, POT1, POTEF, POU2AF1, POU2F1, POU2F2, POU4F1, POU6F2, PPA1, PPA2, PPAN, PPAN-P2RY11, PPARA, PPARD, PPARGC1A, PPARGC1B,
PPAT, PPCDC, PPCS, PPDPF, PPEF1, PPFIA3, PPFIBP2, PPHLN1, PPIA, PPIAP68, PPID, PPIF, PPIG, PPIH, PPIL3, PPIL4, PPIL6, PPIP5K2, PPM1A, PPM1B, PPM1E, PPM1F, PPM1G, PPM1H, PPM1J,
PPM1K, PPM1K-DT, PPM1M, PPM1N, PPP1CA, PPP1CC, PPP1R11, PPP1R12A, PPP1R12A-AS1, PPP1R12B, PPP1R14B, PPP1R14B-AS1, PPP1R15B, PPP1R16A, PPP1R1C, PPP1R2, PPP1R21, PPP1R26, PPP1R26-AS1, PPP1R37, PPP1R3B, PPP1R3C, PPP1R3D, PPP1R3E, PPP1R3G,
PPP1R42, PPP1R8, PPP1R9A, PPP1R9B, PPP2CB, PPP2R1A, PPP2R2A, PPP2R2C, PPP2R3B, PPP2R3C, PPP2R5B, PPP3CB, PPP3CB-AS1, PPP3CC, PPP3R1, PPP4C, PPP4R1, PPP4R2, PPP4R3A, PPP4R3B, PPP4R3B-DT, PPP5C, PPP5D1P, PPP6C, PPP6R2,
PPP6R3, PPRC1, PPT1, PPT2, PPT2-EGFL8, PRAG1, PRAME, PRAME-AS, PRANCR, PRCC, PRCD, PRCP, PRDM11, PRDM16, PRDM4, PRDM8, PRDX1, PRDX2, PRDX4, PRDX5, PRELID1, PRELID2, PRELID3A, PRELID3BP5, PREP,
PREPL, PREX1, PRICKLE1, PRICKLE3, PRIM1, PRIM2, PRIMPOL, PRKAA2, PRKAB1, PRKAB1-AS1, PRKAB2, PRKACA, PRKACB, PRKAG1, PRKAG2, PRKAR2A-AS1, PRKAR2B, PRKCD, PRKCE, PRKCG, PRKCH, PRKCI, PRKCSH, PRKCZ, PRKD2,
PRKD3, PRKD3-DT, PRKDC, PRKN, PRKRIP1, PRLHR, PRLR, PRMT1, PRMT3, PRMT5, PRMT5-DT, PRMT7, PRMT9, PRND, PRO1804, PROC, PROCA1, PROCR, PRORP, PRORSD1P, PROS1, PROSER1, PROSER3, PROX1, PROZ,
PRPF18, PRPF3, PRPF31, PRPF38B, PRPF39, PRPF39-DT, PRPF4, PRPF40A, PRPF40B, PRPF6, PRPF8, PRPH, PRPSAP2, PRR13, PRR14, PRR14L, PRR15, PRR16, PRR3, PRR4, PRR7, PRRC2A, PRRC2B, PRRC2C, PRRG2,
PRRT1, PRRT2, PRRT3-AS1, PRSS12, PRSS27, PRSS35, PRSS48, PRSS51, PRSS56, PRUNE1, PRXL2A, PSCA, PSD3, PSD4, PSEN2, PSENEN, PSG6, PSIP1, PSMA1, PSMA2, PSMA4, PSMA6, PSMA7, PSMB1, PSMB10,
PSMB3, PSMB4, PSMB5, PSMB6, PSMB7, PSMB8, PSMB9, PSMC1, PSMC2, PSMC4, PSMC5, PSMD1, PSMD10, PSMD11, PSMD12, PSMD13, PSMD14-DT, PSMD3, PSMD4, PSMD5, PSMD6, PSMD7, PSMD7-DT, PSMD8, PSMD9,
PSME3, PSME3IP1, PSME4, PSMF1, PSMG1, PSMG2, PSMG3, PSMG3-AS1, PSMG4, PSORS1C1, PSPH, PSRC1, PSTK, PSTPIP1, PTBP1, PTBP2, PTBP3, PTCD1, PTCD3, PTCH1, PTDSS1, PTDSS2, PTEN, PTGER1, PTGES2,
PTGES3, PTGES3L, PTGES3L-AARSD1, PTGFRN, PTGR1, PTGR2, PTGR3, PTHLH, PTK6, PTK7, PTMA, PTMS, PTP4A2, PTPA, PTPMT1, PTPN1, PTPN11, PTPN12, PTPN14, PTPN18, PTPN2, PTPN21, PTPN4, PTPN9, PTPRF,
PTPRG, PTPRK, PTPRM, PTPRN, PTPRN2, PTPRO, PTPRS, PTRH2, PTRHD1, PTS, PTTG1, PTTG1IP, PUF60, PUM1, PUM2, PUM3, PURA, PURB, PURPL, PUS1, PUS10, PVRIG, PVT1, PWP1, PWP2,
PWWP2A, PWWP2B, PWWP3A, PXDC1, PXK, PXMP2, PXN, PXN-AS1, PXT1, PXYLP1, PYCARD, PYCR1, PYCR2, PYGB, PYGL, PYROXD1, PYROXD2, PYURF, PYY, QDPR, QKI, QNG1, QPCT, QPCTL, QRICH1,
QRSL1, QSER1, QSOX1, QTGAL, QTMAN, QTRT1, QTRT2, R3HCC1, R3HCC1L, R3HDM2, R3HDM2-DT, RAB11A, RAB11FIP3, RAB11FIP5, RAB12, RAB13, RAB14, RAB17, RAB17-DT, RAB18, RAB1A, RAB20, RAB21, RAB22A, RAB23,
RAB24, RAB26, RAB27A, RAB2B, RAB30, RAB30-DT, RAB32, RAB37, RAB39A, RAB3D, RAB3IL1, RAB3IP, RAB3IP-DT, RAB40B, RAB40C, RAB43, RAB5A, RAB5C, RAB5IF, RAB7A, RAB8A, RAB8B, RAB9A, RABAC1, RABEP1,
RABEP2, RABGAP1, RABGAP1L, RABGAP1L-DT, RABGEF1, RABGGTA, RABGGTB, RABIF, RABL2A, RABL2B, RAC1, RAC3, RACGAP1, RACK1, RAD1, RAD17, RAD21, RAD23A, RAD23B, RAD50, RAD51, RAD51-AS1, RAD51AP1, RAD51B, RAD51C,
RAD51D, RAD52, RAD54L, RAD9A, RAD9B, RADIL, RAET1K, RAF1, RAG1, RAI1, RALBP1, RALGAPA1, RALGAPA1P1, RALGAPB, RALGDS, RALGPS1, RALGPS2, RALY, RAMAC, RAMP1, RAN, RANBP1, RANBP10, RANBP3, RANBP3-DT,
RANBP6, RANBP9, RAP1GAP, RAP1GDS1, RAP2B, RAP2C, RAPGEF1, RAPGEF3, RAPGEF5, RAPGEF6, RAPGEFL1, RARA, RARG, RARRES2, RARS1, RARS2, RASA2, RASAL1, RASAL2, RASAL2-AS1, RASAL3, RASD1, RASD2, RASGEF1C, RASGRF1,
RASGRP1, RASGRP2, RASGRP3, RASIP1, RASL10A, RASL10B, RASL11A, RASSF3, RASSF3-AS1, RASSF4, RASSF5, RASSF7, RAVER2, RB1-DT, RB1CC1, RBAK, RBAK-RBAKDN, RBBP5, RBBP6, RBBP9, RBFA, RBFOX2, RBIS, RBKS, RBL2,
RBM12, RBM12B, RBM12B-DT, RBM14, RBM14-RBM4, RBM15, RBM15B, RBM17, RBM18, RBM19, RBM20, RBM22, RBM23, RBM24, RBM25, RBM26, RBM26-AS1, RBM28, RBM3, RBM38, RBM39, RBM4, RBM42, RBM45, RBM47,
RBM48, RBM4B, RBM6, RBM8A, RBMS1, RBMS2, RBMS3-AS3, RBMX2, RBP5, RBPJ, RBPJL, RBPMS, RBSN, RBX1, RC3H1, RC3H1-DT, RCAN1, RCAN2, RCAN2-DT, RCAN3, RCC1, RCC2, RCC2-AS1, RCE1, RCHY1,
RCL1, RCN1, RCOR1, RCOR2, RCOR3, RDH10, RDH10-AS1, RDH11, RDH14, RDH5, RDM1P5, RECQL5, REEP2, REEP3, REEP5, REEP6, REG4, RELA, RELT, REN, REP15, REPS1, RER1, RERE, RERG,
RERG-AS1, RERGL, RESF1, RESP18, RETREG2, RETREG3, REV1, REV3L, REX1BD, REXO1, REXO2, REXO4, REXO5, RF02164, RFC1, RFC2, RFC4, RFC5, RFESD, RFFL, RFK, RFNG, RFPL2, RFT1, RFWD3

Factor: HMGXB4 (HMG-box containing 4)
